Organism: Schizosaccharomyces pombe
Source: Gene Ontology annotations
Aspect: biological process
Evidence codes: EXP inferred from experiment; IGI genetic interaction; IMP mutant phenotype

Genes annotated directly (3):
- dis2 (type 1 serine/threonine-protein phosphatase catalytic subunit Dis2): involved in, IGI with nsk1 PMID:21965289
- wee1 (protein kinase Wee1): involved in, EXP PMID:38166399
- pdk1 (serine/threonine protein kinase Ppk21/Pdk1): involved in, IMP (happens during mitotic M phase) PMID:15857958

Further genes annotated to more specific terms (5):
- plo1 (Polo kinase Plo1)
- ark1 (aurora kinase)
- cdc2 (cyclin-dependent protein kinase Cdk1/Cdc2)
- clp1 (Cdc14 family protein phosphatase Clp1)
- cdc13 (G2/M B-type cyclin Cdc13)

GO term: positive regulation of attachment of mitotic spindle microtubules to kinetochore
Any process that activates or increases the frequency, rate or extent of attachment of spindle microtubules to kinetochore involved in mitotic sister chromatid segregation.
Identifier: GO:1902425
Synonyms: positive regulation of attachment of spindle microtubules to kinetochore involved in mitosis; positive regulation of attachment of spindle microtubules to kinetochore involved in mitotic sister chromatid segregation; positive regulation of attachment of spindle microtubules to mitotic chromosome; up regulation of attachment of spindle microtubules to kinetochore involved in mitosis; up regulation of attachment of spindle microtubules to kinetochore involved in mitotic sister chromatid segregation; up regulation of attachment of spindle microtubules to mitotic chromosome
Parent terms: is a positive regulation of attachment of spindle microtubules to kinetochore; is a regulation of attachment of mitotic spindle microtubules to kinetochore
Regulates: positively regulates attachment of mitotic spindle microtubules to kinetochore
Child terms with annotated genes: positive regulation of mitotic sister chromatid biorientation (5)
